Organism: Mus musculus
Source: Alliance of Genome Resources curated wild-type expression
Aspect: anatomical structure

Genes expressed here (25):
- Bicc1 (BicC family RNA binding protein 1): (TS20, RNA in situ) PMID:11231089
- Bmp2 (bone morphogenetic protein 2): (TS21, RNA in situ) PMID:7811286
- Bmp4 (bone morphogenetic protein 4): (TS20, RNA in situ) PMID:9152009
- Bmp7 (bone morphogenetic protein 7): (TS20, knock-in reporter) PMID:17936743
- Bmpr1b (bone morphogenetic protein receptor, type 1B): (TS20, RNA in situ) PMID:7750489; (TS21, RNA in situ) PMID:7811286
- Col2a1 (collagen, type II, alpha 1): (TS20, RNA in situ) PMID:11702786; (TS20, RNA in situ) PMID:25448692
- Cux1 (cut-like homeobox 1): (TS21, RNA in situ) PMID:8840273
- Cxcl2 (C-X-C motif chemokine ligand 2): (TS21, immunohistochemistry) PMID:11444905
- Dkk1 (dickkopf WNT signaling pathway inhibitor 1): (TS20, RNA in situ) PMID:10495270
- Ebf1 (early B cell factor 1): (TS20, immunohistochemistry) PMID:8756438
- Epha4 (Eph receptor A4): (TS20, immunohistochemistry) PMID:15037550
- Ext1 (exostosin glycosyltransferase 1): (TS20, RNA in situ) PMID:9703997
- Foxa3 (forkhead box A3): (TS21, RNA in situ) PMID:8187630
- Inhba (inhibin beta-A): (TS20, RNA in situ) PMID:7821227
- Itgb5 (integrin beta 5): (TS23, RNA in situ) PMID:11936189
- Nkx3-2 (NK3 homeobox 2): (TS20, RNA in situ) PMID:9256352
- Nog (noggin): (TS21, immunohistochemistry) PMID:15081361; (TS21, RNA in situ) PMID:15081361
- Papss2 (3'-phosphoadenosine 5'-phosphosulfate synthase 2): (TS20, RNA in situ) PMID:17436279
- Prkcd (protein kinase C, delta): (TS21, immunohistochemistry) PMID:23305608
- Ptch1 (patched 1): (TS20, RNA in situ) PMID:14597196
- Rarg (retinoic acid receptor, gamma): (TS21, RNA in situ) PMID:10842077
- Reln (reelin): (TS20, RNA in situ) PMID:9337136
- Sox5 (SRY (sex determining region Y)-box 5): (TS20, RNA in situ) PMID:11702786
- Sox6 (SRY (sex determining region Y)-box 6): (TS20, RNA in situ) PMID:11702786
- Sox9 (SRY (sex determining region Y)-box 9): (TS20, RNA in situ) PMID:11702786; (TS20, immunohistochemistry) PMID:35398294

Further genes annotated to more specific terms (146):
- 9530018H14Rik (RIKEN cDNA 9530018H14 gene)
- Acan (aggrecan)
- Adamts15 (ADAM metallopeptidase with thrombospondin type 1 motif 15)
- Amer2 (APC membrane recruitment 2)
- Anxa5 (annexin A5)
- Atf2 (activating transcription factor 2)
- Atf5 (activating transcription factor 5)
- Bcl2 (B cell leukemia/lymphoma 2)
- Bcl2l1 (BCL2-like 1)
- Bmp6 (bone morphogenetic protein 6)
- Bmp8a (bone morphogenetic protein 8a)
- Boc (BOC cell adhesion associated, oncogene regulated)
- Casp1 (caspase 1)
- Ccn1 (cellular communication network factor 1)
- Ccn2 (cellular communication network factor 2)
- Cd200 (CD200 molecule)
- Cd24a (CD24a antigen)
- Cdh2 (cadherin 2)
- Cdkn1a (cyclin dependent kinase inhibitor 1A)
- Cdon (cell adhesion associated, oncogene regulated)
- Clec10a (C-type lectin domain family 10, member A)
- Cnmd (chondromodulin)
- Col10a1 (collagen, type X, alpha 1)
- Col11a2 (collagen, type XI, alpha 2)
- Col1a2 (collagen, type I, alpha 2)
- Col9a1 (collagen, type IX, alpha 1)
- Comp (cartilage oligomeric matrix protein)
- Cpxm1 (carboxypeptidase X, M14 family member 1)
- Ctdnep1 (CTD nuclear envelope phosphatase 1)
- Cxcl14 (C-X-C motif chemokine ligand 14)
- Cyp26b1 (cytochrome P450, family 26, subfamily b, polypeptide 1)
- Dcx (doublecortin)
- Erg (ETS transcription factor)
- Ets2 (Ets proto-oncogene 2, transcription factor)
- Extl1 (exostosin-like glycosyltransferase 1)
- Fam181b (family with sequence similarity 181, member B)
- Fancc (Fanconi anemia, complementation group C)
- Fgf12 (fibroblast growth factor 12)
- Fgf18 (fibroblast growth factor 18)
- Fgf20 (fibroblast growth factor 20)
- Fgf9 (fibroblast growth factor 9)
- Fgfr1 (fibroblast growth factor receptor 1)
- Fgfr2 (fibroblast growth factor receptor 2)
- Fgfr4 (fibroblast growth factor receptor 4)
- Fn1 (fibronectin 1)
- Foxc1 (forkhead box C1)
- Foxo1 (forkhead box O1)
- Frzb (frizzled-related protein)
- Gas1 (growth arrest specific 1)
- Gata6 (GATA binding protein 6)
- Gdf5 (growth differentiation factor 5)
- Gli1 (GLI-Kruppel family member GLI1)
- Gli2 (GLI-Kruppel family member GLI2)
- Gli3 (GLI-Kruppel family member GLI3)
- Hapln1 (hyaluronan and proteoglycan link protein 1)
- Hmgb1 (high mobility group box 1)
- Hoxa10 (homeobox A10)
- Hoxa11 (homeobox A11)
- Hoxc10 (homeobox C10)
- Hoxd10 (homeobox D10)
- Hoxd11 (homeobox D11)
- Hoxd12 (homeobox D12)
- Hoxd13 (homeobox D13)
- Hoxd4 (homeobox D4)
- Hoxd8 (homeobox D8)
- Hoxd9 (homeobox D9)
- Hspg2 (perlecan (heparan sulfate proteoglycan 2))
- Hyls1 (HYLS1, centriolar and ciliogenesis associated)
- Id1 (inhibitor of DNA binding 1, HLH protein)
- Id2 (inhibitor of DNA binding 2)
- Id3 (inhibitor of DNA binding 3)
- Igf1r (insulin-like growth factor I receptor)
- Igf2 (insulin-like growth factor 2)
- Igfbp5 (insulin-like growth factor binding protein 5)
- Ihh (Indian hedgehog)
- Irx1 (Iroquois homeobox 1)
- Irx2 (Iroquois homeobox 2)
- Kat5 (K(lysine) acetyltransferase 5)
- Klf2 (Kruppel-like transcription factor 2 (lung))
- Klf4 (Kruppel-like transcription factor 4 (gut))
- Lgr5 (leucine rich repeat containing G protein coupled receptor 5)
- Lmx1b (LIM homeobox transcription factor 1 beta)
- Ltbp3 (latent transforming growth factor beta binding protein 3)
- Mafb (MAF bZIP transcription factor B)
- Matn1 (matrilin 1, cartilage matrix protein)
- Matn3 (matrilin 3)
- Mepe (matrix extracellular phosphoglycoprotein with ASARM motif (bone))
- Met (met proto-oncogene, receptor tyrosine kinase)
- Mmp14 (matrix metallopeptidase 14 (membrane-inserted))
- Mmp2 (matrix metallopeptidase 2)
- Myb (Myb proto-oncogene, transcription factor)
- Myo9a (myosin IXa)
- Ndrg2 (N-myc downstream regulated gene 2)
- Nedd4 (neural precursor cell expressed, developmentally down-regulated 4)
- Neo1 (neogenin)
- Nfatc1 (nuclear factor of activated T cells, cytoplasmic, calcineurin dependent 1)
- Notch1 (notch 1)
- Osr2 (odd-skipped related 2)
- P3h1 (prolyl 3-hydroxylase 1)
- P3h3 (prolyl 3-hydroxylase 3)
- Pcsk6 (proprotein convertase subtilisin/kexin type 6)
- Pkdcc (protein kinase domain containing, cytoplasmic)
- Plagl1 (pleiomorphic adenoma gene-like 1)
- Prickle1 (prickle planar cell polarity protein 1)
- Pth1r (parathyroid hormone 1 receptor)
- Pthlh (parathyroid hormone-like peptide)
- Rara (retinoic acid receptor, alpha)
- Rbl1 (RB transcriptional corepressor like 1)
- Rbl2 (RB transcriptional corepressor like 2)
- Robo1 (roundabout guidance receptor 1)
- Robo2 (roundabout guidance receptor 2)
- Ror2 (receptor tyrosine kinase-like orphan receptor 2)
- Runx1 (runt related transcription factor 1)
- Runx2 (runt related transcription factor 2)
- Runx3 (runt related transcription factor 3)
- Rxrg (retinoid X receptor gamma)
- Scx (scleraxis scleraxis bHLH transcription factor)
- Sema3a (sema domain, immunoglobulin domain (Ig), short basic domain, secreted, (semaphorin) 3A)
- Sfrp1 (secreted frizzled-related protein 1)
- Sfrp5 (secreted frizzled-related sequence protein 5)
- Shox2 (SHOX homeobox 2)
- Smad1 (SMAD family member 1)
- Smad5 (SMAD family member 5)
- Smoc1 (SPARC related modular calcium binding 1)
- Snai1 (snail family zinc finger 1)
- Sox11 (SRY (sex determining region Y)-box 11)
- Sparc (secreted acidic cysteine rich glycoprotein)
- Spred2 (sprouty-related EVH1 domain containing 2)
- Stc1 (stanniocalcin 1)
- Tbx2 (T-box 2)
- Tbx4 (T-box 4)
- Tbx5 (T-box 5)
- Tcf7l2 (transcription factor 7 like 2, T cell specific, HMG box)
- Timp2 (tissue inhibitor of metalloproteinase 2)
- Tnn (tenascin N)
- Trps1 (transcriptional repressor GATA binding 1)
- Trpv4 (transient receptor potential cation channel, subfamily V, member 4)
- Tsc22d1 (TSC22 domain family, member 1)
- Twist1 (twist basic helix-loop-helix transcription factor 1)
- Unc5c (unc-5 netrin receptor C)
- Wif1 (Wnt inhibitory factor 1)
- Wnt11 (WNT family member 11)
- Wnt5a (WNT family member 5A)
- Wnt5b (WNT family member 5B)
- Wnt7b (WNT family member 7B)
- Zscan10 (zinc finger and SCAN domain containing 10)

Structure: limb pre-cartilage condensation
Identifier: EMAPA:32706
Parent terms: is a pre-cartilage condensation; part of limb mesenchyme
Child terms with annotated genes: forelimb pre-cartilage condensation (112); hindlimb pre-cartilage condensation (91); phalanx pre-cartilage condensation (11)
